Organism: Mus musculus
Source: Mouse Genome Informatics, Mammalian Phenotype annotations of single-gene genotypes

Genes whose perturbation gives this phenotype (1):
- Ghr (growth hormone receptor): Ghr<tm1Jjk>/Ghr<tm1Jjk> PMID:12185100

Further genes annotated to more specific terms (54):
- Aff4 (AF4/FMR2 family, member 4)
- Ahr (aryl-hydrocarbon receptor)
- Akap9 (A kinase anchor protein 9)
- Ar (androgen receptor)
- Bcl2l2 (BCL2-like 2)
- Bco2 (beta-carotene oxygenase 2)
- Ccdc157 (coiled-coil domain containing 157)
- Ccdc62 (coiled-coil domain containing 62)
- Cdkn1a (cyclin dependent kinase inhibitor 1A)
- Chst8 (carbohydrate sulfotransferase 8)
- Csnk1g2 (casein kinase 1, gamma 2)
- Cxcr2 (C-X-C motif chemokine receptor 2)
- Cyp19a1 (cytochrome P450, family 19, subfamily a, polypeptide 1)
- Fkbp4 (FK506 binding protein 4)
- Fshr (follicle stimulating hormone receptor)
- Gata4 (GATA binding protein 4)
- Gprc6a (G protein-coupled receptor, family C, group 6, member A)
- Hmga2 (high mobility group AT-hook 2)
- Hsd17b3 (hydroxysteroid (17-beta) dehydrogenase 3)
- Kctd13 (potassium channel tetramerisation domain containing 13)
- Kiss1r (KISS1 receptor)
- Lep (leptin)
- Lhcgr (luteinizing hormone/choriogonadotropin receptor)
- Mark2 (MAP/microtubule affinity regulating kinase 2)
- Nr5a2 (nuclear receptor subfamily 5, group A, member 2)
- Plag1 (pleiomorphic adenoma gene 1)
- Prl (prolactin)
- Prl3c1 (prolactin family 3, subfamily c, member 1)
- Prlr (prolactin receptor)
- Psap (prosaposin)
- Pth2 (parathyroid hormone 2)
- repro19
- repro28
- repro30
- repro31
- repro33
- repro36
- repro46
- repro47
- repro48
- repro49
- repro50
- repro51
- repro52
- repro53
- repro54
- Rnf212 (ring finger protein 212)
- Six6 (sine oculis-related homeobox 6)
- Slc72a1 (solute carrier family 71 member 1)
- Stx2 (syntaxin 2)
- Sult1e1 (sulfotransferase family 1E, member 1)
- Vgf (VGF nerve growth factor inducible)
- Vip (vasoactive intestinal polypeptide)
- Whrn (whirlin)

Phenotype: abnormal seminal vesicle weight
anomaly in the weight of one or both of the two folded, sac shaped, glands that is a diverticulum of the ductus deferens
Identifier: MP:0004908
Synonyms: abnormal seminal gland weight
Parent terms: is a abnormal seminal vesicle size
Child terms with annotated genes: increased seminal vesicle weight (9); decreased seminal vesicle weight (47)
